# cranial bossing

Organism: Mus musculus
Source: Mouse Genome Informatics, Mammalian Phenotype annotations of single-gene genotypes

abnormal prominence or protrusion of various bones of the skull; most often occurs in the frontal bones beneath the forehead

Genes whose perturbation gives this phenotype (1):
- Casp3 (caspase 3): Casp3<mldy>/Casp3<mldy>

Further genes annotated to more specific terms (4):
Kptn Ltbp3 Fkrp Rogdi

Identifier: MP:0030263
Synonyms: skull bossing
Parent terms: is a abnormal cranium morphology
Child terms with annotated genes: frontal bossing (2); occipital bossing (1); parietal bossing (2)
